Organism: Drosophila melanogaster
Source: Gene Ontology annotations
Aspect: molecular function
Evidence codes: IBA biological aspect of ancestor; IEA electronic annotation; IMP mutant phenotype; ISS sequence or structural similarity

Genes annotated directly (1):
- ry (rosy): enables, IMP PMID:29491838; IEA; ISS; IBA

GO term: xanthine dehydrogenase activity
Catalysis of the reaction: xanthine + NAD+ + H2O = urate + NADH + H+.
Identifier: GO:0004854
Parent terms: is a oxidoreductase activity, acting on CH or CH2 groups, NAD or NADP as acceptor
